Organism: Macaca mulatta
Source: Gene Ontology annotations
Aspect: biological process
Evidence codes: IBA biological aspect of ancestor; IEA electronic annotation

Genes annotated directly (1):
- LOC718712: involved in, IBA; IEA

Genes annotated directly: involved in, IEA (4):
- ELAC1 (elaC ribonuclease Z 1)
- ELAC2 (elaC ribonuclease Z 2)
- TRMT10C (tRNA methyltransferase 10C, mitochondrial RNase P subunit)
- HSD17B10 (hydroxysteroid 17-beta dehydrogenase 10)

Further genes annotated to more specific terms (1):
TRNT1

GO term: tRNA 3'-end processing
The process in which the 3' end of a pre-tRNA molecule is converted to that of a mature tRNA.
Identifier: GO:0042780
Synonyms: tRNA 3' processing
Parent terms: is a tRNA processing; is a RNA 3'-end processing
Child terms with annotated genes: tRNA 3'-terminal CCA addition (3); mitochondrial tRNA 3'-end processing (4)
